entry receptor-mediated virion attachment to host cell
Canis lupus familiaris, Gene Ontology annotations

The process by which a virion attaches to a host cell by binding to a receptor on the host cell surface that mediates/triggers viral entry by endocytosis/pinocytosis or by inducing fusion/penetration.

Identifier: GO:0098670
Synonyms: viral attachment to host entry receptor
Parent terms: is a receptor-mediated virion attachment to host cell
Aspect: biological process
Evidence codes: IEA electronic annotation

Genes annotated directly (2):
- TMPRSS2 (transmembrane serine protease 2): involved in, IEA
- ACE2 (angiotensin converting enzyme 2): involved in, IEA
